# ZNF483 (zinc finger protein 483)

Organism: Homo sapiens
Source: ChEA3 tissue library, innate immunity
Content: genes co-expressed with the factor in samples of this tissue

Co-expressed genes (300):
PROM2, TMC7, TRPV3, KIF6, CTD-2554C21.2, ZNF793, ZNF716, CYP1A2, PRDM5, PDE11A, FAM227A, TSPAN10, RANBP17, ZNF665, CCDC180, ZNF829, ZFP42, A2ML1, C6orf132, RP11-58E21.1, EFCAB3, MANSC1, C2orf81, AP006285.1, AP006285.2,
ADGRD2, CYP27C1, MRPS17P1, TCF23, RIC3, NOS1, LRAT, LINC02210, RDH16, C4BPB, TMEM105, C8orf34, PTPN3, GREB1, ACSL6, BNIP3P28, PPP1R13L, IZUMO1, GTF2IRD2, CHRNB4, SPIRE2, CATSPERG, ZNF419, PCDHB11, GALR1,
CDH7, CFAP221, ZNF826P, SLC1A6, DAND5, RP11-551L14.4, ZNF493, ZNF568, DCDC1, MORN3, ZNF383, ENPP6, RP11-307A17.2, PLPP2, ZYG11A, RBFOX3, AC016712.1, MIXL1, RP11-111M22.2, CSPG4P12, POLN, CCDC158, ATP10B, OPRD1, LRRTM4,
DGKB, SPATA6L, KCNV1, LRRC2, IQANK1, EFCAB6, ZNF429, LRRC74B, ZNF891, SACK1F, KIR3DX1, ELAPOR1, CYB5R5, GPR83, ACOXL, ACSBG1, PTCHD1, DENND2C, DNAJC22, DDX25, HERC2P8, ZBTB8B, ZNF850, YWHAQP5, CFAP97D1,
PDE4C, BTNL9, C6orf141, STMND1, TYRO3, TRMT9B, AL365202.1, ZNF8, AGXT, HERC2P5, ZNF471, ZBTB8A, MCF2L2, KCNG4, ZNF519, EPPIN, PLIN5, RAD52, LCLAT1, LYPD5, CYP3A43, EFCAB11, USHBP1, TMEM40, BTBD7P1,
B3GALT5, MYCBPAP, TRIM58, TCTN1, KCNK3, TAC4, ZNF774, NOX4, SLC2A11, SYT12, ZNF843, GCNT3, STRC, CA5B, SEC14L6, CROCCP3, ZDHHC15, RNFT2, SIM2, KLC3, AARD, OR7D2, CCNB3P1, TERB1, UNC80,
RP11-583F2.1, HSD17B2, CTD-2547L16.3, AL354828.2, HYKK, RASEF, WDR31, TRPM6, RP11-153I24.5, GLIPR1L2, TLCD2, EML6, FAM221A, CTD-2206N4.4, FUT1, CCDC198, ZNF273, FGF13, MEIOC, ZNF785, C12orf60, CCDC38, EFCAB12, TMEM116, PRKN,
PKD1L2, PDE6A, GABPB2, PGCKA1, VSTM4, CTD-2026D20.3, RP1-296G17.3, CIMIP5, UNC13C, EFCAB5, NXNL2, ZNF37BP, ZNF347, SPINK9, CCL16, CDKL5, SLC34A2, ADGRF1, GDA, XKR5, ATP1A4, DNAH9, LYRM7, SENP7, CRX,
AC008686.1, C4orf36, LGI1, EYS, ZNF440, DHODH, CCDC171, MMS22L, ZSCAN30, DDX50P1, LPAL2, SLC19A4P, OLA1P3, INMT, IYD, RP11-154D6.2, RP3-499B10.3, GNB5, TRIM73, CTC-281F24.3, ZNF70, ZNF426, ZNF320, EFHC1, TMEM68,
POTEI, AL354828.1, TSSC2, GSTT4, FOXL2NB, ANKRD36BP2, MYH7B, MYO3B, PATJ, AL023875.1, GPLD1, SLC26A8, PCDHA9, KCNE4, BCL2L15, DNAH7, ZNF250, CHST6, PLCE1, DISP2, SPATA4, RP11-313J2.1, RSPH10B, LRRD1, CH17-472G23.2,
CDH12, SLC27A5, MGP, ZNF321P, ORC4, MTND1P10, SGSM1, RASSF6, CFAP92, KLRD1, RYR3, TTLL9, RP11-270M14.1, SLC25A16, ASPA, GADL1, LECT2, TTC16, ACSM2A, FBXO36, PCDH11X, AMN1, TPD52L1, ZNF726, DNASE1,
ZNF490, SLC14A2, FSD2, WTIP, AC012454.4, RPS6P20, TRAPPC3L, CTC-543D15.1, AC008072.1, HTN1, PCDHGA8, DMAC2L, GPALPP1, ZNF556, FBXL18, ICA1L, SLC5A12, PCDHGA6, ZNF554, ZNF667, FLG2, RP5-1000K24.2, FAM228B, HTR1D, CCDC169
